Organism: Mus musculus
Source: MSigDB 2026.2.Mm, GO biological process

Members (61):
Sp1, Atf2, Irf3, Ncoa1, Ddx5, Taf9, Zbtb1, Nfkbiz, Tfcp2, Rxrb, Ncbp3, Pparg, Trp53, Traf6, Taf5, Tbk1, Rara, Taf11, Flna, Hltf, C5ar1, Trim25, Ifih1, Atf4, Ncbp2,
Taf1, Rigi, Stat3, Taf13, Traf3, Thrb, Mavs, Ncbp1, Polr2a, Taf4b, Enpp1, Anxa2, Med1, Vdr, Nr1h2, Taf12, Taf7, Ncoa2, S100a10, Taf2, Ereg, Thra, Taf4, Zic3, Taf6,
Taf3, Rxra, Ap3b1, Nr1h3, Foxe3, Creb1, Tbp, Hipk3, Srebf1, Taf8, Taf10

Gene list: GOBP_MRNA_TRANSCRIPTION
mRNA transcription
Exact source: GO:0009299
